Disease: orofacial cleft 15
Species: Xenopus laevis
Database: Alliance of Genome Resources disease annotations
Description: An orofacial cleft that has material basis in mutation in the DLX4 gene on chromosome 17q21.
Identifier: DOID:0080408
Synonyms: DLX4-RELATED CONDITION; OFC15
Parent terms: is a orofacial cleft
Evidence codes: IEA electronic annotation

Associated genes (2):
- dlx4.L (distal-less homeobox 4 L homeolog): implicated via orthology, IEA based on DLX4 (Hsa)
- dlx4.S (distal-less homeobox 4 S homeolog): implicated via orthology, IEA based on DLX4 (Hsa)
